# clathrin-coated endocytic vesicle membrane

Organism: Rattus norvegicus
Source: Gene Ontology annotations
Aspect: cellular component
Evidence codes: IEA electronic annotation; ISO sequence orthology; TAS traceable author statement

The lipid bilayer surrounding a clathrin-coated endocytic vesicle.

Genes annotated directly (3):
- Clta (clathrin, light chain A): located in, TAS
- Cltc (clathrin heavy chain): located in, TAS
- Tyrp1 (tyrosinase-related protein 1): located in, IEA; ISO

Further genes annotated to more specific terms (13):
Ap2a1, Ston2, Ap2b1, Slc18a3, Ap2m1, Btbd8, Eps15, Epn2, Ap2a2, Sgip1, Ston1, Ap2s1, Tbc1d5

Identifier: GO:0030669
Parent terms: is a clathrin-coated vesicle membrane; is a endocytic vesicle membrane; part of clathrin-coated endocytic vesicle
Child terms with annotated genes: clathrin coat of endocytic vesicle (13)
